Kinase: IRAK4 (interleukin 1 receptor associated kinase 4)
Species: Homo sapiens
Database: KEA3, Cheng.PPI library
Content: binding partners compiled by Cheng and colleagues

Interacting proteins (20):
- ARNT (aryl hydrocarbon receptor nuclear translocator)
- EIF4EBP1 (eukaryotic translation initiation factor 4E binding protein 1)
- H1-1 (H1.1 linker histone, cluster member)
- H1-2 (H1.2 linker histone, cluster member)
- H1-3 (H1.3 linker histone, cluster member)
- H1-4 (H1.4 linker histone, cluster member)
- H1-5 (H1.5 linker histone, cluster member)
- IL33R (interleukin 33 receptor)
- IRAK1 (interleukin 1 receptor associated kinase 1)
- IRAK2 (interleukin 1 receptor associated kinase 2)
- IRAK3 (interleukin 1 receptor associated kinase 3)
- PELI1 (pellino E3 ubiquitin protein ligase 1)
- PELI2 (pellino E3 ubiquitin protein ligase family member 2)
- PELI3 (pellino E3 ubiquitin protein ligase family member 3)
- TBPL1 (TATA-box binding protein like 1)
- TICAM2 (TIR domain containing adaptor molecule 2)
- TIRAP (TIR domain containing adaptor protein)
- TLR4 (toll like receptor 4)
- TNFRSF13B (TNF receptor superfamily member 13B)
- TRAF6 (TNF receptor associated factor 6)
